Disease: autosomal recessive limb-girdle muscular dystrophy type 2I
Species: Rattus norvegicus
Database: Rat Genome Database disease ontology annotations
Description: An autosomal recessive limb-girdle muscular dystrophy that has material basis in homozygous or compound heterozygous mutation in the gene encoding fukutin-related protein (FKRP) on chromosome 19q13.3.
Identifier: DOID:0110299
Synonyms: autosomal recessive limb-girdle muscular dystrophy 9; LGMD2I; LGMDR9; limb-girdle muscular dystrophy due to FKRP deficiency; limb-girdle muscular dystrophy-dystroglycanopathy, FRKP-related; limb-girdle muscular dystrophy-dystroglycanopathy, type C5
Parent terms: is a autosomal recessive limb-girdle muscular dystrophy
Evidence codes: ISO sequence orthology; ISS sequence or structural similarity

Genes annotated directly (1):
- Fkrp (fukutin related protein): ISO from OMIM; ISO from ClinVar PMID:10838249; ISO PMID:11741828; 7 more | treatment, ISO PMID:25048216
